HAP5 (Hap5p)
Saccharomyces cerevisiae, TFLink, small-scale evidence

Targets (22):
- CIT1 (citrate (Si)-synthase CIT1): tag visualisation by enzyme assay [Yeastract]; PMID 7984086, 24170807
- COX6 (cytochrome c oxidase subunit VI): chromatin immunoprecipitation array,tag visualisation by enzyme assay [Yeastract]; PMID 12399584, 2540169, 15343339, 1314953, 24170807
- CYB2 (L-lactate dehydrogenase (cytochrome)): electrophoretic mobility shift assay [Yeastract]; PMID 10972830, 24170807
- CYC1 (cytochrome c isoform 1): electrophoretic mobility shift assay,tag visualisation by luciferase assay,ultraviolet (uv) footprinting [Yeastract]; PMID 18239271, 20008079, 24170807, 2826015
- CYT1 (ubiquinol--cytochrome-c reductase catalytic subunit CYT1): chromatin immunoprecipitation array,tag visualisation by enzyme assay [Yeastract]; PMID 12399584, 1316998, 24170807
- DLD1 (D-lactate dehydrogenase): tag visualisation by enzyme assay [Yeastract]; PMID 10628845, 24170807
- ERV29 (protein ERV29): tag visualisation by fluorescence [Yeastract]; PMID 24170807, 24722431
- GCR2 (Gcr2p): reverse transcription pcr [Yeastract]; PMID 24170807, 24595024
- GDH1 (glutamate dehydrogenase (NADP(+)) GDH1): tag visualisation by enzyme assay [Yeastract]; PMID 8606156, 24170807
- GUT2 (glycerol-3-phosphate dehydrogenase): northern blot [Yeastract]; PMID 11142398, 24170807
- HEM1 (5-aminolevulinate synthase): tag visualisation by enzyme assay [Yeastract]; PMID 3321068, 24170807
- HEM3 (hydroxymethylbilane synthase): tag visualisation by enzyme assay [Yeastract]; PMID 24170807, 1508149
- KGD1 (alpha-ketoglutarate dehydrogenase KGD1): tag visualisation by enzyme assay [Yeastract]; PMID 24170807, 2503710
- KGD2 (dihydrolipoyl transsuccinylase): tag visualisation by enzyme assay [Yeastract]; PMID 24170807, 2115121
- PET9 (ADP/ATP carrier protein PET9): tag visualisation by enzyme assay [Yeastract]; PMID 7758459, 24170807
- QCR2 (ubiquinol--cytochrome-c reductase subunit 2): chromatin immunoprecipitation array,tag visualisation by enzyme assay [Yeastract]; PMID 12399584, 2167771, 24170807
- QCR8 (ubiquinol--cytochrome-c reductase subunit 8): northern blot [Yeastract]; PMID 24170807, 7588747
- RAP1 (DNA-binding transcription factor RAP1): reverse transcription pcr [Yeastract]; PMID 24170807, 24595024
- SOD2 (superoxide dismutase SOD2): tag visualisation by enzyme assay [Yeastract]; PMID 9044264, 9108135, 24170807
- TSA2 (thioredoxin peroxidase TSA2): reverse transcription pcr [Yeastract]; PMID 12614847, 24170807
- UBI4 (ubiquitin): tag visualisation by enzyme assay [Yeastract]; PMID 9037103, 24170807
- YHB1 (flavohemoglobin): array technology/partial DNA sequence identification by hybridization,chromatin immunoprecipitation array,quantitative reverse transcription pcr [Yeastract]; PMID 7896850, 12399584, 25732006, 15343339, 20385592, 24170807
